brachydactyly type C
Danio rerio, Alliance of Genome Resources disease annotations

A brachydactyly characterized by rachymesophalangy of the index, middle and little fingers, hyperphalangy of the index and middle finger, and shortening of the 1st metacarpal that has material basis in heterozygous mutation in the GDF5 gene on chromosome 20q11.

Identifier: DOID:0110970
Synonyms: BDC; brachydactyly, Haws type
Parent terms: is a brachydactyly; is a autosomal dominant disease
Evidence codes: IEA electronic annotation

Associated genes (1):
- gdf5 (growth differentiation factor 5): implicated via orthology, IEA based on GDF5 (Hsa), Gdf5 (Mmu)
